Gene set: TRIB3
Species: Homo sapiens
Database: Harmonizome dataset Pathway Commons Protein-Protein Interactions
Description: tribbles pseudokinase 3. The protein encoded by this gene is a putative protein kinase that is induced by the transcription factor NF-kappaB. The encoded protein is a negative regulator of NF-kappaB and can also sensitize cells to TNF- and TRAIL-induced apoptosis. In addition, this protein can negatively regulate the cell survival serine-threonine kinase AKT1. Differential promoter usage and alternate splicing result in multiple transcript variants. [provided by RefSeq, Jul 2014] (NCBI Entrez Gene Database, 57761)
Link: http://www.ncbi.nlm.nih.gov/gene/57761
Set type: interacting protein
Association: protein-protein associations from low-throughput or high-throughput protein-protein interaction data
Measurement: association by data aggregation

Genes (97):
- AKT1 (AKT serine/threonine kinase 1)
- AKT2 (AKT serine/threonine kinase 2)
- AKT3 (AKT serine/threonine kinase 3)
- APP (amyloid beta precursor protein)
- ARHGAP35 (Rho GTPase activating protein 35)
- ARID1A (AT-rich interaction domain 1A)
- ARNT2 (aryl hydrocarbon receptor nuclear translocator 2)
- ATF4 (activating transcription factor 4)
- ATF5 (activating transcription factor 5)
- ATF7 (activating transcription factor 7)
- BCL11A (BCL11 transcription factor A)
- BCL6 (BCL6 transcription repressor)
- BMPR2 (bone morphogenetic protein receptor type 2)
- CACNA1A (calcium voltage-gated channel subunit alpha1 A)
- CDC25A (cell division cycle 25A)
- COP1 (COP1 E3 ubiquitin ligase)
- COPS6 (COP9 signalosome subunit 6)
- CSMD1 (CUB and Sushi multiple domains 1)
- CSNK2B (casein kinase 2 beta)
- DDIT3 (DNA damage inducible transcript 3)
- DDX6 (DEAD-box helicase 6)
- DNAH9 (dynein axonemal heavy chain 9)
- DROSHA (drosha ribonuclease III)
- E2F3 (E2F transcription factor 3)
- EBF1 (EBF transcription factor 1)
- EEF1G (eukaryotic translation elongation factor 1 gamma)
- EHMT1 (euchromatic histone lysine methyltransferase 1)
- EIF2AK3 (eukaryotic translation initiation factor 2 alpha kinase 3)
- EIF4ENIF1 (eukaryotic translation initiation factor 4E nuclear import factor 1)
- ELF1 (E74 like ETS transcription factor 1)
- EPHB6 (EPH receptor B6)
- ERCC5 (ERCC excision repair 5, endonuclease)
- FN1 (fibronectin 1)
- GDF9 (growth differentiation factor 9)
- GIT1 (GIT ArfGAP 1)
- GRN (granulin precursor)
- HDAC4 (histone deacetylase 4)
- HDAC5 (histone deacetylase 5)
- HDAC9 (histone deacetylase 9)
- HELZ2 (helicase with zinc finger 2)
- HLA-B (major histocompatibility complex, class I, B)
- HNF1A (HNF1 homeobox A)
- HSF4 (heat shock transcription factor 4)
- IDI2 (isopentenyl-diphosphate delta isomerase 2)
- KAT5 (lysine acetyltransferase 5)
- KDM2A (lysine demethylase 2A)
- KIF13B (kinesin family member 13B)
- KMT2B (lysine methyltransferase 2B)
- LPAR2 (lysophosphatidic acid receptor 2)
- LPAR4 (lysophosphatidic acid receptor 4)
- LSM1 (LSM1 homolog, mRNA degradation associated)
- LTBP4 (latent transforming growth factor beta binding protein 4)
- MAP2K1 (mitogen-activated protein kinase kinase 1)
- MAP2K7 (mitogen-activated protein kinase kinase 7)
- MAPK8IP3 (mitogen-activated protein kinase 8 interacting protein 3)
- MCM3AP (minichromosome maintenance complex component 3 associated protein)
- MED23 (mediator complex subunit 23)
- MTMR6 (myotubularin related protein 6)
- MYO18A (myosin XVIIIA)
- NCOR2 (nuclear receptor corepressor 2)
- NKRF (NFKB repressing factor)
- OLA1 (Obg like ATPase 1)
- OSBPL1A (oxysterol binding protein like 1A)
- PANX3 (pannexin 3)
- PARP12 (poly(ADP-ribose) polymerase family member 12)
- PCDH9 (protocadherin 9)
- PLPP3 (phospholipid phosphatase 3)
- POU2F3 (POU class 2 homeobox 3)
- PPARGC1A (PPARG coactivator 1 alpha)
- PRMT5 (protein arginine methyltransferase 5)
- PSMA3 (proteasome 20S subunit alpha 3)
- RBM4 (RNA binding motif protein 4)
- RBM48 (RNA binding motif protein 48)
- RELA (RELA proto-oncogene, NF-kB subunit)
- RIDA (reactive intermediate imine deaminase A)
- RPSA (ribosomal protein SA)
- SAE1 (SUMO1 activating enzyme subunit 1)
- SENP7 (SUMO specific peptidase 7)
- SETDB1 (SET domain bifurcated histone lysine methyltransferase 1)
- SIAH1 (siah E3 ubiquitin protein ligase 1)
- SIN3A (SIN3 transcription regulator family member A)
- SMAD3 (SMAD family member 3)
- SMO (smoothened, frizzled class receptor)
- SMURF1 (SMAD specific E3 ubiquitin protein ligase 1)
- SPEN (spen family transcriptional repressor)
- SPTLC2 (serine palmitoyltransferase long chain base subunit 2)
- TBL1XR1 (TBL1X/Y related 1)
- TNFRSF8 (TNF receptor superfamily member 8)
- TRAF3IP3 (TRAF3 interacting protein 3)
- UBC (ubiquitin C)
- UTP6 (UTP6 small subunit processome component)
- WDR35 (WD repeat domain 35)
- WNK4 (WNK lysine deficient protein kinase 4)
- WNT16 (Wnt family member 16)
- YY1 (YY1 transcription factor)
- ZMYND8 (zinc finger MYND-type containing 8)
- ZNF443 (zinc finger protein 443)
